GO term: sulfur compound metabolic process
Species: Mus musculus
Database: Gene Ontology annotations
Description: The chemical reactions and pathways involving the nonmetallic element sulfur or compounds that contain sulfur, such as the amino acids methionine and cysteine or the tripeptide glutathione.
Identifier: GO:0006790
Synonyms: sulfur metabolism; sulphur metabolic process; sulphur metabolism
Parent terms: is a metabolic process
Child terms with annotated genes: sulfur amino acid metabolic process (32); sulfate assimilation (4); acyl-CoA metabolic process (96); glutathione metabolic process (71); biotin metabolic process (4); lipoate metabolic process (3); coenzyme A metabolic process (22); thiocyanate metabolic process (3); sulfur oxidation (5); sulfide oxidation (2); alkanesulfonate metabolic process (12); S-methylmethionine metabolic process (2); penicillin metabolic process (1); thiamine-containing compound metabolic process (6); sulfur compound biosynthetic process (90); sulfur compound catabolic process (34); S-adenosylmethioninamine metabolic process (1); S-adenosylmethionine metabolic process (22); 3'-phosphoadenosine 5'-phosphosulfate metabolic process (15); dihydrolipoamide metabolic process (1); sulfation (32); hydrogen sulfide metabolic process (4)
Aspect: biological process
Evidence codes: IBA biological aspect of ancestor; IDA direct assay; IEA electronic annotation; ISO sequence orthology

Genes annotated directly (11):
- Sult4a1 (sulfotransferase family 4A, member 1): acts upstream of or within, IDA PMID:12039030
- Arsg (arylsulfatase G): involved in, IEA; ISO
- Sulf1 (sulfatase 1): acts upstream of or within, ISO PMID:12368295
- Chst8 (carbohydrate sulfotransferase 8): involved in, IEA; ISO
- Suox (sulfite oxidase): involved in, IBA; IEA
- Sulf2 (sulfatase 2): acts upstream of or within, ISO PMID:12368295
- Sult1c1 (sulfotransferase family, cytosolic, 1C, member 1): acts upstream of or within, IDA PMID:9566734
- Chst5 (carbohydrate sulfotransferase 5): involved in, IDA PMID:11278593; IDA PMID:12218059; IBA; IEA
- Chst9 (carbohydrate sulfotransferase 9): involved in, IEA; ISO
- Cdo1 (cysteine dioxygenase 1, cytosolic): involved in, IEA
- Pax8 (paired box 8): involved in, IEA

Genes annotated directly: involved in, IBA; IEA; ISO (5):
Chst1, Chst2, Chst3, Chst4, Chst7

Further genes annotated to more specific terms (278):
Pter Dlst Acsl1 Nudt8 Ppcdc Elovl3 Gstt4 Ctns Mvk Ggt1 Cth Pmvk Gstm4 Slc35b3 Lias Cs Mars1 Gsr Hs3st5 Chsy1 Gstk1 Dld Sod2 Slc5a6 Acat2
Acot1 Hnmt Acp3 Ahcy Gsta2 Sult3a1 Tpk1 Snca Elovl6 Ndp Far1 Nat8 Dip2a Suclg1 Papss2 Btd Hmgn5 Pank1 Cryaa Ndst1 Gsta4 Slc35b2 Slc1a1 Slc1a2 Acsl6
Sult2a7 Acot11 Hagh Acnat1 Dgat1 Slc25a42 Bhmt Aaas Elovl4 Hmgcl Gstm2 Amd2 Sult1c2 G6pdx Mthfd1 Mical1 Icmt Pdha2 Acsl3 Enoph1 Acnat2 Sult2a2 Mtrr G6pd2 Abcc2
Mpst Agxt Oxct2a Acaa2 Mical2 Ppcs Gstt3 Acot3 Pdhb Mri1 Abcd1 Pank2 Acsm2 Sult2a4 Pdhx Acot9 Mpc2 Gm4952 Mvd Sult2a3 Pemt Sult1d1 Sult1b1 Nox1 Mlycd
Gstm3 Elovl1 Acsm3 Stat5b Cndp2 Gstp1 Gpam Hsd17b4 Dgat2 Hs3st3a1 Slc19a2 Gstm5 Hpgds Pcca Gstt2 Mtap Vnn1 Papss1 Sult6b1 Slc25a19 Acot10 Sod1 Mat2b Ehhadh Pdzd11
Coasy Far2 Nox4 Lipt2 Bckdhb Nit2 Ethe1 Ces1d Dpep2 Mthfr Mgst2 Gstt1 Gss Bhmt2 Blmh Acot2 Fmo1 Nit1 Ghr Dpep1 Sult2a5 Dbt Adi1 Acsl5 Tpst2
Elovl7 Idh1 Acsm4 Acot4 Acly Pank4 Mical3 Gsta5 Hlcs Pdha1 Fitm2 Vdac1 Stat5a Gclc Mtr Amd1 Fmo2 Gpat4 Sucla2 Dcakd Ggt5 Sult2a1 Sult3a2 Alpi Baat
Gstp2 Mat2a Mettl16 Thtpa Oxsm Sult2a6 Sult2a8 Mpo Acacb Acot12 Acot6 Csl Nfe2l1 Gstm6 Txnrd3 Enpp1 Tpst1 Gcdh Ado Mgst1 Ext2 Acss2 Acat1 Csad Bphl
Gal3st2 Nudt19 Ahcyl1 Gstm1 Slc19a3 Gamt Them5 Sult2b1 Apip Dlat Gsto1 Pank3 Elovl5 Suclg2 Cryab Phgdh Gclm Arl6ip5 Acsm5 Hmgcs2 Sult1e1 Ogdh Sult1a1 Cacna1a Fmo6
Slc27a3 Chac1 Mmut Hbb-b2 Slc7a11 Acsm1 Slc25a16 Abcc1 Chac2 Hmgcr Acss1 Oplah Hnf4a Hmgcs1 Ggt6 Crot Nme1 Gstz1 Glyat Pcmt1 Ahcyl2 Gstm7 Mpc1 Ggt7 Mccc2
Acot5 Mmachc Sqor Gsto2 Acot8 Gpx1 Gsta3 Gstp3 Acaca Cps1 Mat1a Acot7 Fmo3 Bckdha Cbs Ext1 Fasn Gnmt Lpo Epx Fabp1 Gsta1 Acsl4 Acadsb Mcee
Hs3st3b1 Nudt7 Glo1
